# proton-transporting V-type ATPase complex assembly

Organism: Gallus gallus
Source: Gene Ontology annotations
Aspect: biological process
Evidence codes: IEA electronic annotation

The aggregation, arrangement and bonding together of a proton-transporting V-type ATPase complex, proton-transporting two-sector ATPase complex that couples ATP hydrolysis to the transport of protons across a concentration gradient.

Genes annotated directly (1):
- TMEM9 (transmembrane protein 9): involved in, IEA

Further genes annotated to more specific terms (6):
DMXL2, ALDOB, TM9SF4, TMEM199, VMA21, DMXL1

Identifier: GO:0070070
Parent terms: is a proton-transporting two-sector ATPase complex assembly
Child terms with annotated genes: vacuolar proton-transporting V-type ATPase complex assembly (6)
